Organism: Mus musculus
Source: miEAA, NPInter mature

microRNAs (10):
mmu-miR-185-5p, mmu-miR-1961, mmu-miR-218-1-3p, mmu-miR-3473a, mmu-miR-34a-5p, mmu-miR-34b-3p, mmu-miR-34c-3p, mmu-miR-532-3p, mmu-miR-882, mmu-miR-98-5p

microRNA set: Ergic1
